Organism: Homo sapiens
Source: miEAA, miRPathDB GO Biological process mature

microRNAs (5):
- hsa-miR-148a-3p
- hsa-miR-152-3p
- hsa-miR-210-3p
- hsa-miR-297
- hsa-miR-4307

microRNA set: positive regulation of insulin-like growth factor receptor signaling pathway
